Disease: Hittner Hirsch Kreh Syndrome
Species: Homo sapiens
Database: Rat Genome Database disease ontology annotations
Identifier: DOID:9004226
Parent terms: is a sensorineural hearing loss; is a intellectual disability; is a microphthalmia; is a coloboma; is a congenital heart disease; is a syndrome; is a Multiple Abnormalities
Evidence codes: IAGP association of genotype and phenotype

Genes annotated directly (3):
- CHD7 (chromodomain helicase DNA binding protein 7): IAGP from ClinVar; IAGP from ClinVar PMID:16155193; IAGP from ClinVar PMID:16199547; 16 more
- PUF60 (poly(U) binding splicing factor 60): IAGP from ClinVar PMID:25741868
- SEMA3E (semaphorin 3E): IAGP from ClinVar PMID:15235037; IAGP from ClinVar PMID:17576681; IAGP from ClinVar PMID:25741868; 1 more
